Organism: Homo sapiens
Source: Enrichr library Orphanet Augmented 2021
Set type: genes associated with a disease
Resource: http://www.orphadata.org/

Genes (101):
RAP1GAP, ARVCF, INPP5J, AIF1L, MMP15, ARHGEF16, RTKN, SEMA3F, MAPK15, MTCL1, ADCY6, MAL2, KIAA1549, FGFR3, TBC1D16, SPTBN2, BCAR1, CEP170B, CKMT1B, LAMA5, SYT7, NGEF, PCGF2, TJP1, CTXN1,
AGRN, B4GALT2, CKMT1A, TEAD1, DLG5, SEPTIN8, GOLGA2P7, MARK1, MAPK8IP1, NCKAP1, MAGI1, LRP6, CELSR2, CXADR, SHROOM3, WWC1, MEX3A, FAT1, JAG2, NCS1, ARHGAP39, CASKIN1, CASKIN2, GTF2IRD1, CGN,
GPR37, EPB41L4B, ARFGEF3, PLXNB1, DDR1, PTPRF, MTSS2, PPFIA3, TOM1L1, PLEKHH1, CADM4, PACSIN3, MYH10, SCD, IGSF3, PRR36, AGAP1, RAC3, COBL, LRP4, CAMSAP3, NHSL3, CMTM4, C1orf226, TMEM132A,
CNOT12, SRRM3, RBFOX2, DAB2IP, ACACA, FASN, ZNRF3, EPB41L1, EFNB3, SRCIN1, WNK2, CSPG5, PCLO, PTPRU, OBSL1, DHCR24, NOS1AP, SEZ6L2, OGDHL, ENAH, LRP11, GPT2, KCTD3, SHROOM2, B4GALNT4,
UNC13B

Gene set: Spectrin-associated autosomal recessive cerebellar ataxia ORPHA:352403
